macrophage (part 3 of 3)
Sus scrofa, TISSUES (Jensen lab), experiments channel; confidence from 1 to 5

Relatively long-lived phagocytic cell of mammalian tissues, derived from blood monocyte. Macrophages from different sites have distinctly different properties. Main types are peritoneal and alveolar macrophages, tissue macrophages (histiocytes), Kupffer cells of the liver, and osteoclasts. In response to foreign materials may become stimulated or activated. Macrophages play an important role in killing of some bacteria, protozoa, and tumour cells, release substances that stimulate other cells of the immune system, and are involved in antigen presentation. May further differentiate within chronic inflammatory lesions to epithelioid cells or may fuse to form foreign body giant cells or Langhans giant cells.

Identifier: BTO:0000801
Parent terms: part of immune system
Child terms with annotated genes: alveolar macrophage (8677)
Aspect: BrendaTissueOBO

Genes annotated directly: confidence 2, Array, continued:
ST3GAL2 ST3GAL3 ST3GAL5 ST6GALNAC4 ST7 ST7L STAG1 STAG2 STAM STAM2 STAMBP STARD3 STARD7 STAT5B STAU1 STBD1 STEAP3 STEAP4 STIL STING1 STK10 STK16 STK17A STK24 STK25
STK26 STK3 STK35 STK36 STK38 STK40 STOX2 STRADA STRADB STRN STRN4 STT3B STUB1 STX16-NPEPL1 STX17 STX18 STX2 STX3 STX4 STX5 STX6 STX7 STXBP1 STXBP3 STXBP5
STYX SUCLA2 SUCLG2 SUCO SUDS3 SUFU SULF1 SULF2 SULT4A1 SUMF2 SUN2 SUOX SUPT20H SUPT3H SUPT4H1 SUPT5H SUPT6H SUPT7L SUPV3L1 SUSD3 SUV39H1 SYF2 SYK SYMPK SYNDIG1
SYNE1 SYNE4 SYNGAP1 SYNGR1 SYNJ1 SYNJ2BP SYNPO2L SYPL1 SYT12 SYT6 SZT2 TAB3 TADA2A TADA2B TADA3 TAF1 TAF10 TAF15 TAF4 TAF4B TAF5L TAF6L TAGAP TAL1 TAMM41
TANC2 TANGO2 TAOK2 TAOK3 TAPBPL TAPT1 TARBP1 TARDBP TARS1 TASOR TATDN1 TATDN2 TATDN3 TAX1BP3 TBATA TBC1D1 TBC1D10A TBC1D13 TBC1D15 TBC1D16 TBC1D2 TBC1D20 TBC1D22A TBC1D22B TBC1D23
TBC1D2B TBC1D30 TBC1D5 TBC1D9 TBCB TBCD TBCE TBCK TBL2 TBPL1 TCAIM TCEA1 TCEANC TCERG1 TCF25 TCF4 TCF7L2 TCN2 TCP1 TCTN1 TDG TDP2 TDRD3 TEAD1 TEAD4
TEC TEFM TEK TELO2 TENT5A TENT5C TEP1 TERF1 TERF2 TERF2IP TESK1 TET1 TET3 TEX10 TEX261 TEX264 TFAM TFB1M TFE3 TFEB TFIP11 TFPT TG TGDS TGFB1
TGFBRAP1 TGM2 THAP11 THAP12 THAP3 THAP4 THBS1 THBS2 THG1L THOC1 THOC2 THOC6 THOC7 THRA THRAP3 THSD4 THUMPD3 THYN1 TIA1 TIAL1 TIAM1 TIGAR TIMCC TIMM10B TIMM21
TIMM50 TIMP1 TIMP3 TINF2 TIPARP TIPE2 TIPIN TIPRL TJP1 TLCD3A TLE4 TLK1 TLK2 TLN1 TLNRD1 TLR6 TLR9 TM2D2 TM2D3 TM6SF1 TM7SF3 TM9SF2 TMA7 TMBIM1 TMBIM4
TMC7 TMCC1 TMCC3 TMCO1 TMED3 TMED4 TMED5 TMED8 TMEM106A TMEM106B TMEM115 TMEM120B TMEM126B TMEM127 TMEM128 TMEM129 TMEM131 TMEM131L TMEM135 TMEM140 TMEM141 TMEM151B TMEM156 TMEM160 TMEM165
TMEM167B TMEM168 TMEM170A TMEM175 TMEM176B TMEM181 TMEM184A TMEM184B TMEM184C TMEM185A TMEM191C TMEM192 TMEM201 TMEM203 TMEM209 TMEM214 TMEM222 TMEM229B TMEM230 TMEM231 TMEM237 TMEM243 TMEM245 TMEM248 TMEM255A
TMEM259 TMEM260 TMEM263 TMEM268 TMEM273 TMEM278 TMEM33 TMEM37 TMEM39A TMEM41A TMEM41B TMEM43 TMEM45A TMEM47 TMEM62 TMEM63A TMEM63B TMEM65 TMEM67 TMEM68 TMEM87A TMLHE TMOD3 TMTC3 TMTC4
TMUB1 TMUB2 TMX1 TMX3 TMX4 TNF TNFAIP3 TNFAIP6 TNFRSF11A TNFRSF18 TNFRSF1A TNFSF12 TNFSF13B TNFSF15 TNFSF8 TNIP1 TNKS TNKS2 TNPO1 TNPO2 TNPO3 TNRC18 TNRC6A TNRC6B TNRC6C
TNS1 TNS3 TOMM20 TOMM34 TOMM40 TOP1 TOP2A TOP2B TOP3B TOR1AIP1 TOR1AIP2 TOR3A TOR4A TOX4 TP23 TP53 TP53BP1 TP53INP2 TP53RK TPMT TPP2 TPPP TPR TPRA1 TPST2
TPX2 TRA2A TRA2B TRABD TRADD TRAF1 TRAF3 TRAF3IP2 TRAF5 TRAF7 TRAFD1 TRAP1 TRAPPC11 TRAPPC14 TRAPPC2B TRAPPC2L TRAPPC4 TRAPPC6B TRAPPC8 TRAPPC9 TRARG1 TRDMT1 TREH TREM2 TRERF1
TREX1 TRIAP1 TRIB1 TRIM14 TRIM21 TRIM23 TRIM24 TRIM25 TRIM26 TRIM27 TRIM33 TRIM35 TRIM39 TRIM47 TRIM62 TRIM63 TRIM65 TRIM66 TRIM68 TRIM8 TRIM9 TRIO TRIP11 TRIT1 TRMT10A
TRMT112 TRMT2A TRMT6 TRPM7 TRPS1 TRPV2 TRRAP TRUB1 TRUB2 TSC1 TSC22D1 TSC22D2 TSEN15 TSFM TSHZ1 TSKU TSLIG3A TSN TSNAX TSPAN12 TSPAN13 TSPAN14 TSPAN33 TSPO TSPYL1
TSPYL2 TSR2 TSR3 TSTD2 TTBK1 TTC1 TTC22 TTC28 TTC3 TTC31 TTC33 TTC4 TTC7A TTC7B TTC9 TTC9C TTF2 TTI1 TTI2 TTL TTLL1 TTLL10 TTLL12 TTLL5 TTPAL
TUBB1 TUBB2B TUBB4A TUBGCP2 TUBGCP3 TUBGCP4 TUFM TULP4 TUT4 TUT7 TVP23C TWF1 TWF2 TWSG1 TXN2 TXNDC11 TXNDC12 TXNDC5 TXNL1 TXNRD2 TYMS TYSND1 U2AF1L4 U2SURP UAP1
UBA6 UBA7 UBALD1 UBALD2 UBASH3B UBD UBE2A UBE2C UBE2D4 UBE2G2 UBE2H UBE2J2 UBE2L6 UBE2N UBE2Q1 UBE2T UBE2W UBE2Z UBE3B UBE3C UBE4B UBFD1 UBL5 UBL7 UBLCP1
UBN1 UBP1 UBQLN4 UBR1 UBR2 UBR3 UBTD1 UBTD2 UBTF UBXN1 UBXN2B UBXN4 UBXN7 UCHL3 UCK1 UCP2 UFC1 UFD1 UFL1 UFM1 UGCG UGDH UHMK1 UHRF2 ULK1
UMPS UNC119 UNC13D UNC45B UNC50 UNC5A UNC5B UNK UPB1 UPF3B UPRT UPTI UQCC2 UQCR10 UQCRC1 UROD UROS USB1 USF2 USF3 USO1 USP1 USP10 USP12 USP15
USP18 USP21 USP3 USP32 USP34 USP37 USP38 USP4 USP45 USP5 USP6NL USP8 USPL1 UST UTP11 UTP14A UTP20 UTP23 UTP25 UTP3 UTP4 UTP6 UTRN UXS1 UXT
VAMP3 VAMP4 VANGL1 VAPA VARS2 VASH1 VAV3 VAX1 VBP1 VCAN VCF1 VCL VCPIP1 VDR VEGFA VEZF1 VEZT VHL VIL1 VIPAS39 VIRMA VKORC1 VKORC1L1 VMA12 VMA22
VMP1 VNN2 VPS11 VPS13B VPS13D VPS16 VPS18 VPS26C VPS28 VPS33A VPS35 VPS35L VPS37A VPS39 VPS41 VPS4A VPS52 VPS53 VPS54 VPS72 VRK1 VRK2 VRK3 VSIG10 VSIR
VTA1 VTI1A VTI1B VTN VWA5B2 WAC WAPL WASF2 WASHC1 WASHC4 WBP1 WDCP WDFY3 WDFY4 WDHD1 WDR11 WDR12 WDR13 WDR19 WDR20 WDR25 WDR26 WDR37 WDR4 WDR43
WDR46 WDR47 WDR48 WDR55 WDR59 WDR62 WDR7 WDR70 WDR75 WDR76 WDR77 WDR86 WDR91 WDTC1 WFDC2 WHAMM WHR1 WIPF2 WIPI1 WIPI2 WNK1 WSCD1 WT1 WTAP WWOX
WWP1 WWP2 XBP1 XCR1 XIAP XK XKR6 XKR8 XPC XPNPEP1 XPNPEP3 XPO1 XPO4 XPO5 XPO7 XPOT XPR1 XRCC5 XRCC6 XRN1 XRN2 XYLT1 YBX1 YIPF1 YIPF2
YIPF3 YKT6 YLPM1 YPEL1 YPEL5 ZAR1 ZBP1 ZBTB11 ZBTB2 ZBTB20 ZBTB24 ZBTB33 ZBTB38 ZBTB39 ZBTB41 ZBTB43 ZBTB44 ZBTB47 ZBTB6 ZBTB7A ZBTB7C ZC3H12C ZC3H12D ZC3H13 ZC3H14
ZC3H15 ZC3H4 ZC3H7A ZCCHC14 ZCCHC17 ZCCHC2 ZCCHC7 ZDHHC16 ZDHHC17 ZDHHC18 ZDHHC20 ZDHHC6 ZDHHC7 ZER1 ZFAND2B ZFAND3 ZFAND5 ZFC3H1 ZFHX3 ZFP14 ZFP64 ZFYVE1 ZFYVE21 ZFYVE26 ZFYVE27
ZGPAT ZHX1 ZKSCAN1 ZMAT3 ZMIZ1 ZMIZ2 ZMPSTE24 ZMYM2 ZMYM3 ZMYM4 ZMYM5 ZMYND11 ZMYND8 ZNF106 ZNF134 ZNF142 ZNF148 ZNF217 ZNF24 ZNF280B ZNF280C ZNF281 ZNF292 ZNF318 ZNF326
ZNF329 ZNF346 ZNF362 ZNF384 ZNF385A ZNF398 ZNF428 ZNF436 ZNF445 ZNF462 ZNF511 ZNF516 ZNF518B ZNF521 ZNF565 ZNF609 ZNF618 ZNF641 ZNF644 ZNF652 ZNF664 ZNF689 ZNF697 ZNF70 ZNF703
ZNF706 ZNF740 ZNF75D ZNF79 ZNF792 ZNF800 ZNF831 ZNF862 ZNRF3 ZRANB1 ZRANB2 ZSCAN29 ZSWIM6 ZXDC ZYG11B ZZZ3

Genes annotated directly: confidence 3, Array (1053):
A0A286ZUD7_PIG, A0A287BDP1_PIG, A0A287BRI2_PIG, A0A5G2QCF0_PIG, A2M, ABCB7, ABCE1, ABHD12, ABHD16A, ABHD2, ABI1, ABR, ACE, ACER3, ACLY, ACO1, ACO2, ACOD1, ACOX1, ACP2, ACP5, ACSL1, ACSL4, ACTB, ACTG1,
ACTN1, ACTN4, ACTR10, ACTR1A, ACTR1B, ACTR2, ACTR3, ADAM28, ADGRE5, ADNP, AGFG1, AGPS, AHCY, AIDA, AIF1, AIMP1, AKR1A1, ALDH2, ALG3, AMD1, AMELX, AMZ2, ANKRD17, ANKRD52, ANPEP,
ANTXR2, ANXA1, ANXA11, ANXA2, ANXA4, ANXA5, AP1G1, AP1S2, AP2M1, AP3M1, APEX1, APH1A, APLP2, APP, ARCN1, ARF1, ARF6, ARFGAP3, ARFGEF2, ARHGAP31, ARHGEF2, ARID2, ARL6IP1, ARL6IP5, ARL6IP6,
ARL8B, ARNT, ARPC1B, ARPC2, ARPC4, ARPC5, ARRB1, ARRB2, ARRDC4, ARSA, ARVCF, ASAH1, ASB6, ATAD1, ATAT1, ATF3, ATF4, ATF6, ATF6B, ATG4A, ATP13A3, ATP1A1, ATP1B3, ATP2A3, ATP2B1,
ATP5F1A, ATP5F1B, ATP5IF1, ATP5MC1, ATP5MC2, ATP5PB, ATP6, ATP6AP2, ATP6V0C, ATP6V0D1, ATP6V0E1, ATP6V1A, ATP6V1B2, ATP6V1E1, ATP8, ATRAID, ATXN1, ATXN2, ATXN3, B2M, B4GALT1, B4GALT5, B4GAT1, BACE2, BAG6,
BASP1, BBX, BCL7C, BCLAF1, BHLHE40, BIRC6, BLNK, BMPR2, BNIP3, BNIP3L, BRD2, BRK1, BSG, BUB3, BZW1, C16orf72, C1QA, C3, C5orf51, CACUL1, CADM1, CALM1, CAP1, CAPG, CAPN2,
CAPN3, CAPZA2, CAPZB, CAV1, CBL, CCDC25, CCL4, CCL5, CCNB1, CCND2, CCNG1, CCNT2, CCNY, CCR1, CCRL2, CCT4, CD164, CD200R1, CD276, CD36, CD37, CD47, CD48, CD53, CD58,
CD68, CD83, CD84, CD86, CD9, CDC42, CDC42SE1, CDC45, CDIPT, CDK4, CEBPD, CELF2, CERS2, CFL1, CFLAR, CHMP2B, CHMP4A, CHP1, CLDND1, CLEC5A, CLEC7A, CLINT1, CLN6, CLPTM1, CLTC,
CLU, CNDP2, CNIH4, CNOT1, CNOT9, COMT, COPA, COPG1, COPG2, COPZ1, COX1, COX2, COX3, COX4I1, COX5A, COX6A1, COX7A2L, COX7C, CPPED1, CPSF3, CREG1, CSDE1, CSF1, CSF2RB, CSF3R,
CSGALNACT2, CSNK2A1, CSNK2A2, CST3, CSTB, CTNNB1, CTRC, CTSA, CTSB, CTSC, CTSH, CTSL, CTSS, CTSZ, CUEDC2, CUL1, CUL3, CWF19L1, CXCL16, CYB5B, CYBB, CYBRD1, CYLD, CYP3A22, CYTB,
CYTH1, DAB2, DAD1, DAZAP2, DBNDD2, DCAF7, DCP1A, DCSTAMP, DCTN4, DCTPP1, DDIT3, DDOST, DDX39B, DDX6, DEDD, DEGS1, DENND5A, DESI1, DIMT1, DKC1, DNAJC3, DNASE1L1, DOC2A, DOCK8, DPAGT1,
DPM1, DPP7, DPY30, DPYSL2, DRAM2, DTD1, DYNLRB1, DYRK1A, ECE1, ECE2, ECM1, EDNRB, EEF1A1, EGLN3, EI24, EIF2A, EIF3H, EIF3K, EIF3L, EIF4A1, EIF4E, EIF4EBP1, EIF4EBP2, EIF4G1, EIF4G3,
EIF4H, EIF5, EIF5A, EIF6, ELF1, ELOA, ELOVL5, EMC4, EMP3, ENO1, ENPP1, ENPP4, ENTPD7, EPB41L2, EPRS1, EPS15, ERAL1, ERCC3, ERGIC2, ERP44, ESD, ETV6, EVI2B, EWSR1, EXOC1,
EXOC2, EXOC4, EXOSC7, EYA3, F11R, F13A1, F1STV2_PIG, F5, FABP5, FBXL20, FBXO21, FCER1G, FCGR2B, FCGRT, FDFT1, FEM1B, FGR, FH, FJX1, FKBP1A, FLOT1, FN1, FNDC3B, FOXK2, FOXN3,
FOXO3, FRYL, FTL, FUBP1, FUCA1, FURIN, FUS, FYCO1, FYN, FZD4, G3BP1, GAB2, GABARAP, GALK2, GALNS, GALNT10, GANAB, GAPDH, GATAD2B, GBA1, GDI2, GET4, GFPT1, GGA2, GGN,
GLA, GLG1, GLIPR1, GLIS3, GLMP, GLTP, GLUD1, GLUL, GLYR1, GM2A, GMFB, GNA13, GNAI2, GNAS, GNG10, GNG2, GNPTAB, GOLGA7, GOSR1, GOT2, GPAT4, GPI, GPR137B, GPX4, GRB2,
GRK3, GRN, GSK3B, GSR, GTF2A2, GUSB, GYS1, H3-3A, HACD2, HACD3, HACD4, HADH, HCLS1, HDAC1, HGSNAT, HIF1A, HIPK1, HK3, HLA-DRA, HMGN4, HMOX1, HNRNPA1, HNRNPF, HNRNPK, HNRNPL,
HNRNPUL1, HPS5, HPSE, HSD17B4, HSD17B8, HSP90AB1, HSP90B1, HSPA5, HSPA8, HSPD1, HTRA1, HUWE1, HVCN1, ID2, IDE, IDH2, IDO1, IDS, IFI30, IFIT1, IFIT2, IFIT5, IFNGR1, IGBP1, IGF1,
IGF2, IGF2R, IL17RA, IL1A, IL2RG, IL4R, ILRUN, INSIG1, IPO5, IQGAP1, IRAK2, IRAK3, ISG15, IST1, ITGB2, ITM2B, ITM2C, ITPA, ITPR2, JAK1, JOSD1, JPT2, JTB, K7GNK3_PIG, KARS1,
KCTD12, KIAA0930, KIDINS220, KIF5B, KLF6, KMO, KMT2A, KMT2E, KPNA3, KPNB1, KRTCAP2, LAMP2, LAMTOR3, LAMTOR5, LANCL2, LAPTM4A, LARP1, LCP1, LDHB, LGALS3, LGALS8, LGALS9, LGMN, LIMD1, LIPA,
LIPG, LITAF, LMBRD2, LOC100127131, LOC100154071, LOC100158121-2, LOC100515837, LOC100517166, LOC100519675, LOC100520753, LOC100522887, LOC100621389-5, LOC100624648, LOC100624650, LOC102161654, LOC102165761, LOC110255360, LPCAT3, LRCH1, LRPAP1, LRRC28, LTA4H, LXN, LY6G5B, LYST,
LYZ, M6PR, MACF1, MAPK1, MAPK1IP1L, MAPKAPK3, MAPRE1, MAX, MBNL1, MBNL3, MBP, MCL1, MCM2, MDH1, MDH2, MEA1, MEAF6, MED13, MED13L, MED28, MED6, MEF2A, MEF2D, MERTK, METAP2,
MEX3C, MGAT4A, MICAL2, MICU2, MIEF1, MIEN1, MIR328, MKNK1, MLEC, MLF2, MMADHC, MMP14, MMP9, MORF4L1, MOSPD2, MRPL17, MRPS10, MSL3, MSN, MSR1, MTCL2, MTDH, MUC13, MX1, MX2,
MYADM, MYD88, MYH11, MYL12A, MYO1E, MYO5A, MYOF, NAA50, NAGK, NARS1, NAV1, NBR1, NCEH1, NCF1, NCF2, NCK2, NCKAP1L, NCOA1, NCOA3, NCSTN, ND1, ND2, ND3, ND4, ND4L,
ND5, NDRG1, NDUFB8, NDUFV2, NELFCD, NFAT5, NFE2L1, NFE2L2, NIBAN1, NIPSNAP3A, NISCH, NKG7, NKRF, NME1, NMT1, NOP58, NOTCH2, NPC1, NPC2, NPL, NPTN, NRAS, NSD3, NT5C2, NT5E,
NTAN1, NUCKS1, NUDT3, NUDT4, NUFIP2, NXT2, OAS2, OLA1, OPTN, OSTM1, OXA1L, P2RY1, P2RY12, P2RY13, P2RY14, P4HA1, PABPC1, PABPN1, PAK1, PAK2, PAPOLA, PAPSS2, PARP14, PBX2, PCBP1,
PCBP2, PCLAF, PCMTD1, PCNA, PCYOX1, PDCD1LG2, PDCD6IP, PDE8A, PDHA1, PDIA3, PDIA6, PDPN, PEA15, PEPD, PEX19, PFKFB3, PFKP, PFN1, PGAM1, PGD, PGK1, PGRMC2, PHEX, PHF11, PHF20L1,
PHYH, PI4K2A, PIAS1, PICALM, PIGB, PIGU, PIK3AP1, PIK3C3, PIK3R1, PIP5K1A, PITPNB, PKM, PLA2G7, PLAC9, PLBD2, PLD3, PLEKHB2, PLEKHO1, PLP2, PLPP3, PLTP, PLXNC1, PNRC2, POLDIP3, POLR2F,
POLR2G, PPA1, PPARD, PPIA, PPIB, PPIF, PPIL3, PPP1CB, PPP1CC, PPP1R12A, PPP1R2, PPP2R1A, PPP2R1B, PPP3CA, PPP4R3B, PPP6C, PPT1, PRCP, PRDM2, PRDX1, PRKAB2, PRKAR2A, PRORP, PRPF8, PRPS2,
PRRC2A, PRRC2C, PSAP, PSEN1, PSEN2, PSENEN, PSMA4, PSMB1, PSMB4, PSMB6, PSME1, PSME3, PSMF1, PTBP3, PTDSS1, PTMA, PTP4A1, PTPN12, PTPRC, PXK, PYGL, QDPR, QKI, R3HDM2, RAB10,
RAB14, RAB1A, RAB23, RAB31, RAB5A, RAB7A, RABIF, RACK1, RAD23B, RAE1, RALB, RALBP1, RALGAPB, RAPH1, RBM39, RBM47, RBMS1, RBMX, RBPJ, RCC2, RCSD1, RGL1, RGPD4, RHBDD2, RHBDF2,
RHOQ, RIGI, RILPL2, RNASET2, RNF13, RNF38, RNF4, RNPS1, ROMO1, RPL12, RPL19, RPL36AL, RPL4, RPL5, RPL8, RPN1, RPP21, RPS12, RPS24, RPS3, RPS4X, RPS5, RPS6, RPS6KA1, RPSA,
RRAGA, RSAD2, RTCB, RTN3, RUBCN, S100A11, S100A12, S100A6, SAA2, SAP18, SAT1, SCAMP2, SCAMP3, SCARB1, SCARB2, SCD, SCIN, SCPEP1, SDC2, SDCBP, SDHA, SDHB, SEC31A, SEL1L, SELENOF,
SELENOP, SERINC1, SERP1, SETD3, SF3A1, SF3A3, SF3B1, SF3B3, SFT2D1, SGK1, SGPL1, SGSH, SH3BGRL, SH3BP2, SH3GLB1, SH3PXD2B, SHOC2, SLA-11, SLA-2, SLA-DMA, SLA-DQA, SLA-DQB1, SLA-DRB1, SLAIN2, SLAMF6,
SLAMF7, SLC10A3, SLC16A7, SLC25A3, SLC25A38, SLC25A43, SLC25A44, SLC25A5, SLC29A1, SLC2A3, SLC30A6, SLC31A1, SLC35G1, SLC38A12, SLC38A6, SLC38A9, SLC39A14, SLC39A7, SLC3A2, SLC40A1, SLC49A4, SLC6A6, SLC6A8, SLC7A7, SLC7A8,
SLC8B1, SLK, SMAP2, SMARCA5, SMIM11, SMPDL3A, SNU13, SNX10, SNX17, SOD1, SOD2, SON, SPCS2, SPI1, SPP1, SPTLC2, SQLE, SQOR, SRGN, SRI, SRPK1, SRPRA, SRRM2, SRSF1, ssc-miR-499-5p,
SSR2, ST6GAL1, STAT1, STAT2, STAT3, STAT5A, STAU2, STIM1, STK17B, STOM, STT3A, STX11, SUCLG1, SUMO2, SURF4, SUSD6, SUZ12, SYAP1, SYNCRIP, SZRD1, TAB2, TACC1, TAF2, TAF9B, TAGLN2,
TAOK1, TAP1, TAX1BP1, TBL1XR1, TBXAS1, TET2, TFEC, TFG, TFRC, TGFBR1, TGFBR2, THEMIS2, THRB, TIMP2, TKT, TLR2, TLR3, TLR8, TM4SF19, TM9SF3, TM9SF4, TMBIM6, TMED10, TMED2, TMEM144,
TMEM254, TMEM59, TMEM70, TMEM9B, TMSB10, TMSB4X, TNFRSF1B, TOMM22, TP53INP1, TPCN1, TPD52, TPI1, TPST1, TRAK1, TRAK2, TRAM1, TRAM2, TRANK1, TRIOBP, TRIP12, TRPC4AP, TSC22D3, TSPAN3, TTC13, TTYH2,
TTYH3, TUBA4A, TUBB, TUBG2, TXN, TXNDC15, TXNIP, TXNRD1, TYROBP, UBA1, UBA3, UBAP2, UBAP2L, UBB, UBE2J1, UBE2K, UBE2L3, UBE4A, UBN2, UBR4, UCHL5, UGGT1, UGP2, UQCRC2, UQCRFS1,
USF1, USP22, USP24, USP25, USP30, USP7, USP9X, UVRAG, VAC14, VAMP7, VAPB, VCAM1, VCP, VDAC2, VDAC3, VIM, VMA21, VPS26A, VPS29, VPS36, VPS4B, VSIG4, VWA5A, WARS1, WASHC5,
WBP11, WBP1L, WDR82, WIPF1, WLS, WSB1, WSB2, XPO6, YBX3, YEATS2, YWHAB, YWHAG, YWHAH, YWHAQ, YWHAZ, ZBTB17, ZBTB22, ZC3HAV1, ZDHHC3, ZDHHC9, ZEB2, ZFP36L1, ZFP36L2, ZMAT2, ZNF207,
ZNRF2, ZYX, ZZEF1

Genes annotated directly: confidence 0, Array (1816):
PIWIL3, NXPH2, GARIN2, ART4, LCTL, MASP2, SMLR1, MMP27, UBR5, PLSCR5, STYXL2, OR56B1, MARCHF10, LOC106507518, HABP2, VGLL1, LOC110258401, PRODH2, STUM, KRT74, FAM43B, C16orf78, TAC3, GPR15, SYNM,
GADL1, LOC100523913, TNP1, PAX9, PTPN6, EPS8L3, LOC102167894, PGBD1, PLEKHA5, GAL3ST3, A0A5G2QVN8_PIG, POU1F1, TULP2, CPS1, DDIT4L, TRIM50, CSTL1, HRG, CAV2, GMNC, CNTN3, CRISP1, PLA2G5, PPP2R2B, ENPP5,
SLC51B, DNAI4, BMAL2, PPFIA1, NKAIN1, GPR119, SLC35F4, KRT27, HFM1, SELENOI, LOC100514671, IQCF1, CLEC18, ZNF630, GRPR, HSPB3, MYOM3, BCO1, UPP2, LOC110258631, TCP11, A0A287BS73_PIG, SLPI, TSACC, K7GMK8_PIG,
MGARP, GRIA4, OR51S1, CABYR, CLHC1, PTPRZ1, SPACA6, LOC110258900, HOXC4, ZNF782, LOC100512920, IDO2, AKR1D1, MEDAG, DCN, FOXR1, LAMA3, USP51, ADGRG2, RRP36, STRC, LRRC23, A0A5G2QIB8_PIG, CYP2E1, ZNF691,
NT5C1A, CT55, DOK4, SERINC4, ASB11, BSN, LIM2, PPM1E, PANX3, CCDC87, TRPM3, FGF14, PPEF2, LOC100520313, GDF3, LOC100516797, LOC100152712, GPR156, DNAAF11, BBS2, IL20RA, CDH12, ARL13A, LOC100521984, OSM,
ELOVL2, SOX30, STK31, LOC100624085, CHL1, MFAP5, POF1B, HHATL, SPTBN5, ANO4, LOC100151870, TMPRSS2, IL22, CXorf58, A0A5G2RAY6_PIG, ABCA4, SLC22A1, CYP24A1, GARIN1B, LOC100515784, LIPH, RGL3, C2orf78, FSCN3, CLDN10,
CD5L, TMEM38B, LAMP5, PRSS37, PSPH, CDH10, NALF1, PJVK, DNAJC6, OAZ3, AXDND1, AMTN, PGPEP1L, MAGEB10, TMC2, A0A5G2QQM5_PIG, ZNF471, LOC110262267, TTLL6, UBE2V2, RUNX1T1, KRT26, ssc-miR-1839-5p, ZSCAN9, CFAP263,
ELAVL1, FRRS1L, TBC1D32, GRM3, DSC1, TESC, WNT16, LOC100154979, LOC106507488, ASTL, LOC102159844, TRPA1, POLR3G, LOC100519710, ARMC3, GNMT, RERG, SLC26A8, NKX2-2, C6H1orf141, LOC100624448, C17orf67, P3H2, DPT, KCNK5,
DYDC2, HPCAL4, LOC100518301, LOC100154042, TSPAN16, EML5, SLC35G2, IFN-DELTA-6, MAP1LC3C, LOC100156174, NEGR1, SLC22A16, OTOGL, LOC100524855, LOC100511607, FGF2, RAB33A, PREX2, OR6P1, CDCP2, FIBIN, SHF, FAM186B, RGS7, HEBP2,
TMEM212, TREML2, MKRN3, LIN28A, ERCC6L, RRAD, ZNF185, LOC100739561, ANKUB1, SPA17, GGCT, ZHX2, TRO, TAS2R41, KNG1, F1SPW0_PIG, SCGN, LAG3, ARL3, KCNB2, SYN3, LTF, G6PC2, WFDC8, CTBS,
FZD6, ZFAND4, FNBP4, HORMAD1, MORN3, MYL3, OPRM1, CDH20, LOC100516454, STMN4, GAPT, ATP8B3, FAM209B, ssc-miR-146a-3p, LOC100518085, PLPPR4, GPLD1, PNMA2, LSM5, COL6A5, MCMDC2, CBX2, SERTM1, QRICH2, APC,
CTNND1, LOC100518052, SPATA7, LHFPL6, CERCAM, F1RJP7_PIG, LOC100522147, LOC396795, VEGFC, SLCO1C1, RAB40C, TYRP1, SDR42E2, NLRP13, C3orf14, METTL21C, LOC100513982, LOC100623441, SDR9C7, CATSPERQ, PPIL6, LNX1, MRPL32, DIRAS1, LOC102166000,
LOC106504368, ABCA9, RAD51AP2, GCNT7, LRRIQ1, LOC100524884, CRMP1, ROBO2, CYP2C293, LOC100525239, MAP3K7CL, PARP9, KCNA1, TMEM117, COXFA4, KIR2DL1, KCNT2, ELAVL2, NEUROD4, FAM131A, PLPPR2, PNLIPRP2, CSTA, KRT28, GPX7,
RPL18A, GRAMD1C, PRSS46, IFN-DELTA-9, MYOZ3, LOC100302368, TP53TG5, NPY4R, LOC100524713, NFE2L3, HYAL4-2, CLVS2, ETV4, LRRC2, USHBP1, RMDN2, ANGPT2, ABCB11, KLF11, ASB5, GRID2, A0A5G2QCW6_PIG, EPYC, CREG2, COL17A1,
GFRAL, HMGCLL1, CALHM1, ANKEF1, RPS6KA6, CERS3, A0A287BSJ4_PIG, RDH16, SPINK2, MMP13, LOC100521229, ISCA1, METTL18, MYH3, RAPGEF5, SPACA1, NUGGC, ZNF385D, MYO5C, SPTSSB, DRC7, MIR191, ARMH4, TTLL9, ABCA12,
NOP56, CPA6, LOC100525471, PAXIP1, C11orf97, NRXN3, KIRREL2, LGI2, LPAR3, BOLL, FBLN1, RRH, IGFBP1, MIR382, C11orf65, CYCS, CAP2, ssc-miR-221-3p, ZNF567, LOC100517051, FAM169A, KLF16, ROBO3, GZMA-2, VSIG2,
SCN9A, GPHB5, ABCB5, PLA2G2A, HAL, TSSK1, SCP2D1, LOC100157955, SRD5A2, LMOD2, A0A287AG14_PIG, CCDC141, FLT4, GRIN2B, SAMD15, SGCZ, LYZL4, MIR19A, FBXO36, GULO, CACNG7, IAPP, RBBP8, GABRA3, CCDC190,
OTX2, ZIC4, CCDC172, ZNF397, MPZ, GALNT14, NPY, PTPRN, USP44, ZBBX, REEP2, AADACL4, LRRC7, SLITRK3, TC2N, LOX, UNC13C, BCL2L15, ETAA1, ACSM3, CPNE6, LOC100513011, OR10G3, GPR87, SPATA4,
ADAMTS3, OR52J3, ADAD1, CENPL, FAM187B, FSD2, SGTA, MIX23, MROH2A, C6H16orf95, G3BP2, HORMAD2, TGFB3, DEFB124, LMNTD1, DAPL1, DNMT1, DRC9, TEX101, ZNF382, LIPC, LOC397380, EYS, AAMDC, LOC100513671,
ZNF713, ELOVL3, VPS26B, MRO, TENM3, SLC9B1, AICDA, SNIP1, LOC100154723, PAH, LMAN1L, SCAND3, WIZ, OR51D1, OR6N2, LARP6, LOC100517524, LOC106504547, IGSF5, TOP1MT, RHEBL1, SIAH2, KLB, MIR489, RLBP1,
ADAM32, LOC100511891, LOC102157657, CPA1, A0A5G2QR64_PIG, PSP-I, SERPINA11, IL18RAP, LPO, FATE1, PIK3C2G, CADPS, LOC100517900, RIMKLB, LOC100511166, TAF7L, LOC100514909, GARNL3, TRPC6, F1SGR9_PIG, HOXA11, ZSWIM2, ZNF165, SLC44A5, GATA6,
F1SER8_PIG, POM121L2, LOC100525476, FRK, PRSS45P, CCL25, NUDT11, BPIFB5, GJB7, CACNG3, TBX22, H1-7, SSUH2, TSPEAR, ELOVL4, TMC1, SACK1B, ACSL6, FMOD, MUC1, CHST8, MEP1A, SSTR2, LOC110258131, SLC6A14,
OMG, CAPN6, LOC100519674, LOC100510957, TLX3, ADAM23, KCNMB2, TBX5, LOC100521285, ATP6V1C2, IFT25, ANKRD1, CCDC196, BRDT, OTOP1, HOXA5, ISCU, CDH19, BNC1, VTCN1, A0A287BCF7_PIG, PRDM16, TEX46, DUSP29, LOC100737988,
DPEP2, ERMN, A0A287B0D2_PIG, CENPU, CSPG5, LRRC74A, SLC1A1, ZSCAN4, LOC110255172, MTBP, ALOX15, MAN2A1, SPMIP9, A0A287BMT3_PIG, PTPN3, ZNF821, KPNA1, LYSMD3, LOC100519758, DEFB110, ZC3H8, IL12B, LOC110258963, COLEC11, CNBD2,
FZD3, GALNTL5, RND2, LOC100155823, FAM161A, LOC100516280, MIRLET7G, RTN1, GLRA1, ROPN1, HNRNPA0, NFKBIB, PRSS54, LOC106504546, ALX1, RAD9B, A2ML1, FGF13, A0A287AG00_PIG, ZNF180, SLC25A31, SPAG4, H2BE1, STPG2, STK32B,
IRF6, PTGFR, KCNIP3, MANSC4, APOBEC4, CCDC158, ZNF181, PLA2G4F, C5, SPEF2, KRT1, MT-2B, NSG2, N4BP2L2, PRDX2, FAM162B, GUCA1B, GABRR2, MIR224, PHLDB2, LOC100621287, NELL2, LIAT1, TBC1D21, LOC100154079,
OR56B4, LOC100155678, ZCWPW1, A0A5G2R3N2_PIG, BPIFC, ZNF619, HOXA10, GPN3, SPACA5, GPR63, CSNKA2IP, MIR335, PGC, P2RX3, TLE7, PDE6C, CST8, OR51A7, PDE8B, SEMA3E, AASS, RPE65, FREM2, WASF1, KLRK1,
F1RYF6_PIG, NUMBL, SENP7, IGSF23, GNRH1, NTMT2, TAT, DLG2, MIR125A, CCN3, PPP4R1, HSBP1L1, DUOXA1, C5orf52, LOC110255374, S1PR1, SNTG1, DNAJC22, ENPP7, CFAP91, LOC110255371, A0A5G2QDV5_PIG, LOC100511340, CCDC183, HTR1F,
LOC100359361, CPB1, GPR3, ECEL1, IQUB, RXFP2, NPHS2, PPP2CA, DMC1, ARHGEF33, CFAP77, MAT1A, SAL1, MFAP2, ASB9, SPACA3, NPY5R, TRIM69, LOC100155381, ADGRL3, LOC106504438, ALB, MAS1, TOPAZ1, RPS29,
DHRS7C, CLCA4, OVCH1, NMRK2, MYOZ2, BSP1, LOC100519092, NOX4, ANKFN1, USP54, EFCAB5, SANBR, SLC17A1, MUC20, GJA10, AQP3, AOC2, ACSBG1, ALDOB, MYOM2, HOXA1, NID2, PIH1D2, IFT81, KEL,
RP1, LOC100511675, SERPINB2, FKBP7, GPR161, PTPRD, NAALADL2, SS18L1, SMTNL2, CSN2, TFAP2C, LGR4, FANCL, SPIN3, PRSS50, PLAT, MLIP, PIGR, ATL1, LOC100515765, LRTM1, CEL, A0A5G2R407_PIG, EFCAB9, KCNE1,
LOC100737881, LOC100525376, RNF207, F1S342_PIG, GLDC, KCNJ1, CPO, KL, ZSCAN31, FBXO15, CTHRC1, GPR139, LOC100520042, ALX3, OR3A2, MYOZ1, DAW1, TDH, NEXMIF, PGLYRP4, OVGP1, TNFRSF9, CFAP43, LOC100522088, LOC100627093,
CFC1, PTPN20, LOC106504191, MYCBPAP, OR52H1, DEFB121, FAM3D, APOC3, AMER3, OR4E1, SLITRK6, LRGUK, TACR3, PPP1R1C, OR51L1, MOS, FAM184B, DNAAF4, GPR143, PGR, RAD51C, SLC38A4, POU2AF3, CYLC2, SRPX2,
PRG4, AMMECR1L, MAGEH1, OR4E2, NRSN1, RNF208, TMPRSS11D, A0A287AE08_PIG, SPRP, PIWIL2, LOC100156904, I3LK97_PIG, ANKRD7, CATSPERT, LOC100512238, LOC100152710, CCDC148, NT5DC4, A0A286ZRI9_PIG, SCRG1, SLC10A4, GEMIN7, OR13C8, LGSN, NOX1,
SVOPL, LOC100523177, VEGFD, ARHGEF38, AQP7, TDRD12, MRPL44, OOEP, ssc-miR-101, PNLIPRP3, POLR1G, LOC100624131, GIPC2, CCL16, A0A287BQ00_PIG, LOC100156196, SOAT2, SLC22A2, GPRC6A, CDC37, STAT4, TEX55, SPON1, OLFM4, DSG2,
PTCHD4, KRT39, ATP13A4, F1SBB9_PIG, LOC100517595, PALMD, FAM237A-2, IFNA1, LOC100157285, OR56A1, SLC26A7, LOC100514306, MMEL1, OXTR, ENC1, SMYD3, MEPE, RSPO2, BEX5, GSTM3, TMEM52B, ZNF488, SAMD3, HNRNPA3, YME1L1,
SERPINI2, HAP1, MIB1, FAP, TRMT10C-2, NEIL2, CERKL, ACOT4, SPATA32, HSD17B3, OR10Q1, HSF5, THPO, TENT2, OR11H4, IFN-ALPHAOMEGA, BTNL2, TSNAXIP1, NOX5, TEKT1, ARSJ, KLKB1, PDZK1, BPIFB6, COL11A1,
RSPO3, SPATA19, TMEM98, TMEM182, FAM228A, MYO7B, LOC100625111, A0A287BI91_PIG, GABRB1, FAT2, KCNJ13, MYOM1, ZC2HC1B, TMEM217, RESP18, DAZL, ICA1, TRIM46, CFAP410, CLDN22, NLRP11, ARHGEF37, SLC12A1, LAMC2, FAM227B,
COBLL1, PHOSPHO2, NMU, PEX5L, UBXN11, SFTPD, FAM216B, SLC27A2, CALHM4, PIWIL1, LOC100513390, TACC2, SDR16C5, DNAJC5B, OR2K2, ETV2, RAPGEF6, IL33, ssc-miR-376a-3p, MC1R, A0A5G2Q838_PIG, PRSS2, IL36R, LOC100525053, ZSCAN30,
ARHGAP28, MMRN1, RASGEF1C, XPNPEP2, OPN1SW, OR6K6, TOMM6, GLT8D2, NMRK1, C2orf66, ANGPTL1, OR6J1, ADRB3, CYM, DMRT2, ACP7, LOC100513817, TRPM1, TPGS2, LOC100736607, HHLA2, KBTBD11, LOC100516817, LOC100157239, C1orf87,
LOC100521802, NLGN1, WDR49, SGCE, LOC494564, LIN28B, UPK1B, SLC28A2, DNAAF19, LOC100523076, C21orf62, KRTAP24-1, PCSK1, CIB4, HOXC12, ENPEP, APOF-2, STPG1, EPHA7, DNAH11, DRC12, PRKCD, F1SL35_PIG, CDK5R2, RTP2,
LOC100153340, NLRP5, ACMSD, MED30, DCDC2C, SMARCA1, SLC39A2, LOC100736929, SVEP1, FKBP6, BTG4, TRIM58, LOC110259006, RORB, CCL20, LOC100157086, CCDC152, PRRG3, OSTN, IFN-DELTA-1, C17H20orf202, KIF2B, OR1D5, HGD, SULT2B1,
DIRAS3, CLPS, COX19, GRIP1, GPRASP2, MYLK2, SPATA1, CLEC1B, TAS2R60, LOC100524576, TMEM200A, WEE1, LOC100625897, CWH43, CCDC138, NPM2, LOC100157935, PPFIA2, VNN1, DAO, TECRL, TEKT2, GRIK4, C6orf163, TMED6,
LY6G5C, SLC10A1, LOC110255232, LOC100624836, CYP17A1, RSPH9, SYT14, GSTT4, TMEM9, F1SUY3_PIG, CLEC4F, UOX, ZBED2, REC114, PDK4, GZMA, PMEL, ZPLD1, CCNA1, MATCAP2, TRIM55, TLR10, HCRTR2, F1RXJ8_PIG, SLC14A2,
HELZ2, LOC100152475, TRIM29, RIPOR3, IGSF10, EEF1G, SLC22A13, GRM2, A0A287ANY8_PIG, C9orf135, NR2E3, MDP1, KRT24, F1RK65_PIG, NIPAL1, SLC6A15, PSTK, BMP15, BTBD10, LOC100511945, SEMA3A, FABP1, C14H10orf53, VWA3A, MUC4,
SERPINA6, MYH15, C10orf90, LOC100737783, LOC106504154, CPA4, MATN3, PPP2R3A, TGM7, NEUROD1, CCN6, LOC100515562, SP8, NSUN7, RAD1, PROC, LOC100154959, TTC29, GBA3, DBF4B, BORCS8, OVCH2, RRP7A, KCNRG, LOC100154323,
MYL4, MIR1307, LOC100624094, TEKT3, NAALAD2, KBTBD12, LOC100157017, ADAM33, MGST2, LOC100625134, BRIP1, EFEMP1, LOC100519264, CDH7, F1SBB8_PIG, NPY2R, SEMA6A, CHRNB2, PLOD2, PRMT8, ssc-miR-2320-5p, DPPA2, CPVL, DNAH1, MORN5,
TOX2, RHOV, MCC, TAFA4, WDR36, F1SRS1_PIG, COL25A1, A0A286ZU60_PIG, UGGT2, TTC8, OR6T1, RADX, KCNH7, PPARGC1B, FCER1A, CD207, IL1RAPL1, ZNF546, LOC110258323, GCSAM, KIAA1217, SYCP3, ENAM, RXFP4, LOC100523835,
LOC100522145, DDX43, ABCG4, TMEM150C, PRDM13, GSTA1, LOC100624136, CHRM5, LOC100739719, A0A287AB76_PIG, SAMD13, TIGD7, LOC110259080, ANKRD40CL, MYBPC1, DKK4, PTGR2, LOC100516119, B3GALT2, LOC396790, MYL10, NECTIN3, SLC38A11, GLRA2, M1AP,
CIMIP2B, GKAP1, ADTRP, MIR325, SCEL, CARTPT, TM4SF18, TMEM215, COCH, GABRE, KANSL1L, TM4SF1, SLC16A4, ZPBP2, SLC7A2, PPP1R36, APOB, APOH, GSDMA, GPR158, NTSR2, SPEF1, PVALB, SLITRK1, UROC1,
CMYA5, ST8SIA6, SLC39A5, LOC100622082, ZFP42, AGRP, PROM1, DUT, BRD8, MRPL51, PURA, TRPV4, TMEM38A, ATG10, NETO1, SLC17A7, RUFY1, LOC100515044, IL31, ANKAR, TBPL2, STMND1, ODAD2, LMCD1, PRDM14,
F1SAZ0_PIG, MAG, TSPOAP1, IL33R, KIF19, PRR32, GDE1, CAND2, CCK, UPF3A, MAL, RPTN, KCNQ3, CPA2, S100A7, HEPH, FAM135B, LUZP4, LOC100516093, LOC110257692, FBXW10B, KATNAL2, OR6M1, ASIC5, MEST,
CRISPLD1, OR2S2, RLN2, SERTAD4, HSD17B2, LOC102157639, AKR1C1, ATP12A, HTR2C, BBS7, ZNF112, SPATA21, MYH8, ANGPT1, TMEM100, ARHGEF28, A0A5G2QG31_PIG, CATSPERB, STPG4, BECN2, ACACB, MEN1, BANF2, SDCBP2, HDC,
GALNT8, EFHC1, HS3ST1, LOC110262277, PDE4C, TEX12, C6orf52, MIR18B, GABRG2, AOX2, OR51G1, LOC100155759, ORM1, ANTXRL, ARPP21, LOC100515533, SIRAL1, APLN, SLC26A3, TBX21, SOSTDC1, CYP26A1, LOC100621423, ZP4, CLCA2,
SLC4A8, TP63, ZC2HC1C, C6, WNT5A, PDC, NRK, CFI, NXPH1, FILIP1, NR6A1, ZIC2, LRRC36, ELSPBP1, CAPS2, NECAB1, A0A5G2QIP1_PIG, POLR2K, SCN2A, GNAT3, WSCD2, CA14, LOC100523079, HIF3A, NPHP1,
CSMD3, LOC100523420, KCNG3, CXADR, C7, LOC100512976, ADAM2, ARV1, ALDH1A2, ZCCHC9, MAPT, GPR17, CCDC162P, DRP2, CLEC3A, HMGCS2, THEM5, FBP2, MME, LRRC39, LOC100515176, IQCB1, ZDBF2, TMPRSS11F, PURG,
LRRC66, FLI1, GLB1L2, MSRB2, FMO2, ADRA1A, OR4K17, MMP20, CACNG2, EFNA3, SNCA, F1RNR1_PIG, TDRD6, FAM229B, HKDC1, TRPV1, UBE2U, CEP57L1, OR6K3, JHY, CTTNBP2, DMRTA1, COL14A1, DNAJB13, RGS7BP,
CDKL2, COL28A1, IFNK, TXK, SLC4A10, TMEM202, GPX5, FOXL2, LOC100627340, IQCJ, CLDN16, CDHR4, GPRASP1, DDI1, LOC100628183, FEZF1, NEB, TMIGD1, RAB9B, FAF2, ssc-miR-20b, KRT2, CFAP44, TDO2, DEFB134,
RAB39B, RD3, F1RVS5_PIG, TLR1, PPP1R14D, LOC100153719, NR1I3, LOC100517731, PLA2G4A, A0A287AZS3_PIG, NKX3-2, CFAP251, TMED7, LOC100156421, F1SV37_PIG, PLET1, AGTR2, LOC102165928, PGB, H1-8, SPP2, CAMK4, MYOD1, ACTL8, LOC100519326,
SLC25A22, GAS2, PRL, SH2D1A, LOC100517094, ARMC12, BCO2, SLC30A2, AKAP4, ATP6V1E2, LRRC75A, CNGA4, BDNF, LOC110258967, F1RJL7_PIG, MFSD2B, FGFBP1, ADAMDEC1, LOC110258939, PTPRT, LOC100525026, RECK, CABP5, KRT79, LCA5L,
ADGRL4, TFAP2D, HMGB4, ADGRG7, CFL2, FGA, AREG, SEMA3D, SAXO2, MIR758, SYT16, MTX3, LOC100519930, CRP, IFN-OMEGA-6, A0A5G2QB68_PIG, MFRP, MKRN2OS, ANKS1B, LOC100511059, LYSMD2, OR51F1, OLFM3, SLC13A5, GLRB,
USP53, OMD, IL24, LRRC74B, FMO1, HTR2B, PODN, CAMK1G, CIMIP4, MYO1A, AFAP1L1, PLEKHD1, PRSS58, YTHDF2, UACA, HEATR4, CHST4, CAPN11, OR4D5, SUN5, TDRD10, C9orf43, PMFBP1, LOC110262260, LOC100520273,
CDHR1, CDH4, TMEM126A, ERICH2, RBM46, DCHS2, LOC100737060, A0A5G2QDR5_PIG, BRINP1, CIMIP1, NLRP9, F1RGA1_PIG, BTNL9, SIRT4, LRIT3, NOS1, NPFFR2, ALDH1A1, DDX25, CD200, C12orf56, SLC13A1, SLC17A8, PMCH, ROR1,
CWC27, SYTL4, KCNV2, SELE, KCNJ16, F1SN48_PIG, DGKI, REG3G, PTX3, OR51C1P, SYT10, LOC100156119, C14H22orf31, SPAG11B, DYRK4, CLPSL2, F1S6S4_PIG, POSTN, SPINK1, SNRPN, TAAR2, GABRP, OR52N5, C13H3orf52, FAM184A,
IL4, SKOR1, MDH1B, ELL3, CCDC150, SCN4B, FLACC1, SST, HAUS2, FCRL4, NUDT6, MIR376B, LOC110261298, LOC106510297, F1SKR1_PIG, DSG3, KIF6, A0A5G2R9S5_PIG, RELL2, S100A16, NOX3, HAO1, LOC102165149, ETNK2, KLC2,
TM4SF5, GLRA3, LOC100519633, HHLA1, STAB2, COL4A5, BBOF1, OR6A2, MEIS2, INSYN2B, PCTPA, SCG5, MAK, DLL3, LSMEM1, MEP1B, RPGRIP1, COL12A1, AGMO, SNAP25, MIR128-1, LOC100516001, F1S7L1_PIG, DPYS, KRT222,
ssc-miR-424-5p, RAB38, LOC100519366, NRCAM, SGIP1, PKHD1, LOC106508962, SCG2, HIGD1B, GAREM1, PDILT, LOC100513741, TCEAL3, DRC10, SMCO3, DRC1, KCTD19, ANKS4B, SLC12A8, PPP4R4, MIR1271, CDC42BPG, GRIA2, RNF19B, ADGRF1,
LOC100739080, IFN-ALPHA-4, ARL14, ACTL7A, MAB21L1, S100A5, MSS51, UBQLNL, RAB3C, F1RPC9_PIG, MIR32, HMCN2, CCDC18, LOC100156740, KCNV1, PDE6G, KSR2, SYT7, LOC100622779, TNNC1, FAM216A, LRTM3, ANKRD55, RBIS, NKAPL,
CLSTN2, PLAAT1, CALB2, MAP9, BRINP3, OR52E4, RBM11, ZEB1, SEL1L2, CCDC30, LOC100154821, TNK1, ALDH1A3, CCR9, SIX4, CDC20B, ZNF594, NR1H4, INSRR, PLPPR1, TTC23, SPAG16, SELENBP1, LOC100624683, LRRC71,
LOC100523780, KLHL31, MAMSTR, TUBAL3, FMO3, LOC100737816, MACC1, DRC11L, MIRLET7F-1, CYP2C33, SLC51A, CFAP61, TRBV19, CA3, SLC15A5, IL22RA2, TF-2, ARL5A, PLEKHG4, LRFN5, RALYL, BPIFB1, RUNDC1, CXHXorf66, PRSS48,
SNRPD1, KLK4, CEP83, LOC100154312, CHCHD1, LOC100511338, ADAMTSL1, LOC110258855, TENM2, CRH, EDN3, CMKLR2, UNC5C, GPR61, RNF32, SLC9A3, TTC12, ENTHD1, B3GALNT1, PKP2, RASEF, CFAP144, LOC100513767, LOC100515042, LOC100513557,
ACOXL, F1RM58_PIG, TMEM196, ZNF502, LOC100737180, F1S3X0_PIG, PADI6, LOC100520618, PLEKHG6, A0A5G2RB98_PIG, IL31RA, VSNL1, SLC25A21, KIAA0408, ANKRD37, LOC110259268, LOC100153261, SLC2A2, LOC110258581, RBP2, LOC100627702, THEMIS, KCNS2, TMOD4, LOC100151922,
SH3BGR, LOC100511211, TPD52L1, KRT20, CCDC146, PKD2L2, CDYL2, IRX6, TNFSF18, EPB42, USP50, FAM167B, IFT74, IL12RB2, ZNF157, PLG

Further genes annotated to more specific terms (155):
PRKCQ, TLR4, RPS6KA5, SYNE2, ADD3, RGS4, KLF4, ATP1B1, GPM6B, CLIP4, RFLNA, PAG1, C1orf54, GRK5, STAMBPL1, ATP10A, SLC16A10, RASSF6, ADIG, TREM1, CRADD, BTC, LOC100516039, NTN4, GCNT1,
AP3M2, CD226, SORL1, LCN2, FCN1, ACKR4, LCA5, SCIMP, TMEM92, CDC42EP3, ITIH5, AUTS2, CYP4F52, FCGR1A, VSIG1, CALCRL, JCHAIN, FLT1, ARL4A, CLEC2B, SIRPB2, HAVCR2, PIP4K2C, SLIT2, EPS8,
CARMIL1, PARM1, EXT1, STAB1, LOC100512873, GPR82, CIDEC, EGFR, ANKRD22, EPCAM, CXCR6, ESRP1, GRAMD2B, ECHDC2, UCP3, AGTPBP1, CD69, CFAP161, GZMK, FOS, CADPS2, PLCL1, HRH1, A0A5G2QSM7_PIG, CLEC2D,
WDR93, DUOX2, GJA1, DUOX1, DUOXA2, MRC1, NAAA, PPARG, TSPAN2, ALOX5, MTR, KLF8, EAF2, ssc-miR-10a-5p, PIK3C2A, TNFRSF17, TMEM154, C1QC, SGMS2, ADCY4, MPDZ, DIXDC1, DNAH8, NEO1, DHRS3,
PTGER4, SEPTIN11, LY75, GPR160, RGS8, CAMK1D, ALOX5AP, SLC15A2, CDC42BPA, CCL24, SLC2A12, CLEC12A, COMMD6, DUSP1, FBP1, SEPTIN5, MYO1D, EHF, SCGB3A2, FGF10, ROPN1L, TPPP3, ITGA1, GYS2, SH2D1B,
SVIL, ADGRG3, CDH23, FHL1, ADCY5, ENTPD1, SLCO2B1, CYP7A1, RHOBTB1, C1QB, UPP1, LAMB1, ITIH3, PON1, BST1, SLC1A3, LOC100511639, KLHL29, AOAH, TFPI2, SERPINB10, PLEKHH1, CLCA1, ATP6V0A4, CREM,
SLC2A5, GPCPD1, SLA, MCTP2, FCN2
